NCI-H2196
Homo sapiens, Harmonizome dataset Klijn et al., Nat. Biotechnol., 2015 Cell Line Gene Expression Profiles

disease: carcinoma; small cell lung cancer (lung primary) (Cell Line Ontology, CLO_0008063)

Set type: cell line
Association: gene-cell line associations by differential expression of gene across cell lines
Measurement: gene expression by RNA-seq

High expression (1242):
MEIOC, IFT80, TERF1, MAP3K2, SEC22A, RHOBTB3, MATN2, HLTF, SMC4, SLC35A5, GPR137C, PALS1, PAK2, NEK9, TRPC1, NFYB, KPNA4, ZDHHC23, FBXW2, GK5, CCDC14, LRRC8B, DZIP3, PGF, SENP5,
LRRC58, SNAPC3, RDX, COBLL1, LMLN, ARL6IP6, LPP, CEP97, ZDHHC21, TM7SF3, ACAP2, COMMD2, PLPP3, PIGX, AGPS, DLG1, PCNP, DPY19L4, PROS1, TTC14, PARP9, PDS5A, ZNF532, C5orf24, ZC2HC1C,
CIP2A, RSRC1, CEP57L1, ECT2, KLF11, NR2C1, GFM1, MLF1, CDC42EP3, SPAG16, PSIP1, ATXN10, LRCH3, DTX3L, OPA1, LACTB2, ATP13A3, C2CD3, PCNX4, GOLGB1, FBXO45, LSG1, CEP63, RECQL, SSX2IP,
SGO2, MBD4, RBBP9, RFC4, FAM131A, REV1, RANBP6, CEP70, SCAI, TTLL7, CASD1, ANAPC13, CDON, GOLT1B, ENAH, ARMC8, AMACR, CDC7, WDR53, SEPSECS, STIM2, MARCHF7, UBXN2B, SOCS4, NFIB,
CCNL1, ARFGAP3, PHC3, AEBP2, REPIN1, PYROXD1, ABHD3, C2CD5, PODXL2, C1QTNF3-AMACR, ANKRD6, SENP7, NT5DC3, SEL1L3, AMH, RWDD3, RNF34, TBCCD1, UBXN4, PIK3CA, VPS8, POGLUT3, MON2, PGM2L1, ZBED8,
KANSL3, SGCE, ETNK1, ALG6, KTN1, HP1BP3, OSBPL9, SMG1, TMEM44, AKAP6, MED21, DPY19L2P2, ATP2C1, MKLN1, TOR1AIP1, ARL13B, GSK3B, LPP-AS2, KANSL1L, INPP1, EXOC5, KRIT1, MAPK1IP1L, TBL1XR1, BRD10,
SCRN3, ZNF718, IQCN, EIF4A2, NCBP2, PAXBP1-AS1, ZBTB11, ATG5, HCFC2, LMAN1, RGS5, METTL4, FAM120C, IFT122, UHMK1, AK3, SMC1B, MYNN, CAPS2, PSMA3-AS1, COPB2, ZBTB20, EFCAB13, ANKIB1, HPS3,
TBC1D23, FGFR1OP2, ICE2, NAA50, GSAP, LCORL, C6orf89, CCDC40, PTPDC1, ACYP1, EIF4G2, RYK, LRIF1, TEAD1, FNIP1, USF3, LOC100129534, ARF2P, TTC21B, SYNJ2BP, MRTFB, NEURL1B, PARP14, SENP1, SPAG1,
MAP3K13, TIGD7, VPS52, MAGEF1, DONSON, ERCC6L2-AS1, CRHR1, VLDLR, CENATAC, LOC338667, DNAJC13, COCH, EDRF1, LOC286190, RTBDN, SPIRE1, PFN2, HS2ST1, GRAMD1C, DNAJC10, ICA1L, CDC50A, STAG3, NEMP1, CASTOR3P,
ICMT, MLH3, UBA5, CACNA1I, CPLANE1, ZNF148, KLHL42, SUPT7L, SKIL, LOC100507002, GCA, NEDD1, UBE2K, ERGIC2, AP3M1, ZBED11, REV3L, HMGN3, EFCAB14, REEP3, CEP192, TSN, LOC100506071, TSPAN12, BRME1,
ZMAT3, VPS13A, ARL6IP1, HMGN3-AS1, KITLG, TMEM50A, C4B, PEG10, USP37, LMAN2L, ERI1, PHIP, RAB23, TNC, UBXN7, MIB1, C4A, C18orf54, ZNF273, ACTL6A, C4B_2, LPGAT1, FYTTD1, MAP3K5, SUSD6,
CCT6A, CDC37L1, DCAF17, RAB14, DZANK1, SIKE1, KLHL5, ODAD3, GNB4, NCKAP1, ZDHHC17, LOC730101, NAPG, ZNF721, COLGALT2, FAM174A, SLC38A10, ZNF639, TRIM45, GPATCH8, PILRB, PUM3, MRFAP1, GKAP1, RNF213,
LOC220729, EFHC1, SEPTIN2, CDK19, ABHD10, TLCD4, DIPK1A, ZSCAN30, RIC1, SNX4, HECTD2, TBC1D19, RAB28, MAGI3, SLC25A36, GCNT1, TNIK, VPS29, ZNF92, TAB2, KPNA1, RDH10, MTERF2, RMI1, NPPA,
OSBPL8, BMPR2, CADPS2, THOC1, MPPE1, GATAD1, ZNF182, SLC26A11, KIAA0232, DEPDC1, MOSMO, PCLO, HSPBAP1, PKN2, PSD3, MT-ATP6, CARF, HNRNPA3, TPST1, NAA40, DCAF16, RAD1, SAMD8, ZNF559, RACGAP1,
ERMP1, MARCHF2, MYBL1, BLOC1S5, LPIN2, TMTC3, C5orf15, RBM39, DCUN1D4, CEP19, OSBPL11, MTX2, VCL, PAPLN, RSPO1, CNN3, ZNF260, BAZ2B, OTUD3, PRIM2, IPO9, ARHGAP5, PCM1, LIMA1, ITGA2B,
MSL2, CCP110, SON, PHTF2, TLCD4-RWDD3, PFKFB2, RPA2, CRY1, UBQLN1, PLEKHH2, DDHD2, VEZF1, LDHC, SLC12A7, LRRC34, AKAP9, XRN1, WASF1, SERINC1, DEK, PLIN4, ZNF519, PPP1R12B, PSPH, TMED5,
ITPR2, ZNF254, CCDC148, ZCWPW1, CDK5RAP2, RNF10, PHF20, ZNF714, CMAS, ZNF644, SH3GLB1, SLC35A3, DLX4, PDE5A, RIMOC1, SUGP2, ZNF302, SNX16, ZNF112, CEP295, FXR1, CNKSR3, CASP8AP2, CHM, ODAD1,
MID1, CENPF, FAABTP, EPB41L5, PPP1CB, ADK, STAB2, JAK2, LOC401320, ATG3, CIT, TMEM67, LOC100506518, PIGZ, ZNF484, DBR1, TOMM70, CCHCR1, LOC100294145, SCAF11, C18orf32, ATP8B1, PLIN5, INVS, PHLDB2,
DOCK3, CCNT2, TTK, ZBTB1, TFG, NDC80, ZBTB2, TMEM267, CDKN2C, FRYL, ZNF292, GMFB, PODXL, GDAP2, SYNE2, RBBP4, SRP9, CUL5, FHAD1, LOC284600, CAAP1, MGAT4A, COL11A2, ZNF10, DNMT1,
TXK, RBKS, ZBTB41, RAB2B, UHRF2, RECK, NUCB2, HIPK1, PPP2CB, CEP78, MYH7B, RNF7, NME9, TMEM39A, TNRC6A, ANKRD12, ABI2, PAM, EXOC7, TMEM59L, H2AZ2, SLC25A40, EIF2AK2, SDHAP2, HIP1,
ROR1, ATP11B, EFCAB7, ZNF678, ZXDC, LRRC8D, NIPSNAP2, EXTL3, S100PBP, STXBP5L, H1-2, CCDC74A, CAMK2G, KRAS, EPC2, PTAR1, LOC145837, GALNT10, CACNA1G, NPHP3-ACAD11, DYNLT3, KNTC1, ZNF680, PRKAR1A, NCK1,
SCARB2, IBTK, ATF2, RMP64, STK36, PHACTR4, TNKS, STXBP5, USP14, TRAM2-AS1, NUDT16, CEP20, PLGRKT, PRKCI, PABIR2, LOC100287290, CNOT7, SENP6, ACAD11, CACNA1A, SH3BP4, FAM168A, BIRC2, PCGF3, TWSG1,
CCDC39, POLQ, XPR1, SAXO6, ZNF782, CMPK1, MIR570HG, AKAP5, MLLT1, IL18BP, MT-CO1, MTMR7, UBE2W, ZNF271P, RRAGB, VAPA, ZDHHC13, DMXL1, LCLAT1, CCDC91, LIN7C, USP18, ZNF780A, CLIC2, NBPF1,
MFSD6, PLXNA2, RNF11, NAV2, STK38, RBM41, TMEM44-AS1, SPAST, AFF4, CAMK2N2, TRIM54, OSGIN2, ABCD3, CFL2, INTS8, ATXN2, SCN1B, BAG2, SMC5, NDUFB5, EIF2B2, LRRC8C, KMT2A, ZNF44, ZFP30,
ATR, ARHGEF26, SLC38A1, CKAP5, ADGRB2, INIP, SCG2, TRIM44, MRFAP1L1, CHD5, AGPAT5, NBEAL1, TTC39B, NRDC, ZNF24, MYSM1, SAMD11, CCNE2, LOC100505549, LRRC40, EIF4G1, PBK, GALNT18, XRRA1, XKR9,
CDH26, ZMYM4, MAP6D1, TMX3, SF3B1, AP5M1, LYRM2, TXNDC16, CSF1, PUM2, PREPL, IFNAR1, TRANK1, RFK, CYB5R5, HHIPL2, NORAD, MED12L, CMSS1, BSDC1, ASTE1, ATP6V1A, PCYT1A, STX17, EEF1E1-BLOC1S5,
BLTP3B, TCP11L1, ERCC4, LDHB, DNAJA1, C2orf69, TMEM145, ELOVL5, C6orf62, CCDC191, NGFR, ATP6V1D, LINC00667, CTHRC1, PER3, HINT3, ACBD7, HCG18, TAF9B, PI4K2B, DUSP19, ZNF483, DNALI1, PAXBP1, LAMP3,
RAB29, ZNF189, SRSF11, ZNF738, CTSF, TTC23L, LINC02210, YY2, CBFA2T2, GAA, SIK2, ADCY5, GPD2, ZNF559-ZNF177, PICALM, DHFR2, ZNF844, CD164, EPHA10, KIAA0586, BCLAF3, CEP290, NIPA1, IL17RB, USP33,
TUBA1B, GRIN2C, BBS10, TAPT1, DHX36, ZNF558, TRIP12, TARDBP, HECTD1, ARL5A, LOC399491, CNTLN, ZBED5, STAU2, LIN7B, TMC3, NME7, LCA5, AP2M1, ZNF713, ADAM22, CLDND1, SLC16A14, FAM199X, WDR31,
SNX10, STMP1, LRRC61, SENP2, ULBP1, EPM2AIP1, PPM1L, SOX4, SELENOF, PRKCH, CROCCP2, GNS, EXPH5, RPE, MICAL3, LOC646903, ZNF700, DDX5, TRAK2, KANSL1, SOS2, ZNF181, IL13RA1, TM2D1, IKBKB,
HACE1, ARMCX5-GPRASP2, ANKRD65, THAP5, ZNF107, PHTF1, RAB3IP, SMAD9, CROCCP3, EEIG2, MET, MT-ATP8, CBX5, APIP, CAND1, QNG1, COQ10A, PRPF40A, USP47, CERS6, ZNF512, FAM168B, ZGLP1, LBH, FOXJ3,
MELTF-AS1, ATL1, JMJD1C-AS1, ZNF506, MBNL1, OCIAD1, KLHL24, FBF1, PON2, SLC25A51, C1GALT1, SPIDR, MIR570, PBX3, FBXO10, PLPP6, CEP76, PPIP5K2, SMIM8, MAP2, KTN1-AS1, CCNL2, GPRASP2, CHIC1, DLGAP5,
MRPS35, SMC5-DT, MELK, DMTF1, GATA2, PIAS2, AHI1, WSB2, LPIN1, CSNK1D, ZNF605, IQCC, APC, RRAGC, GDAP1, ZNF177, C3orf52, APP, C9orf72, KCTD20, CCDC171, LOC286367, CEP350, DHX40, TRIM37,
DPYSL3, SMCHD1, AMOTL2, CHRM4, MAP1B, PHF13, PTENP1, MALAT1, LEPROTL1, KATNAL2, WDR45B, GINM1, SAP30L-AS1, CDK3, LINC01000, HACD2, RPS6KC1, FLJ22184, IQCB1, DYNLT2B, STOM, LOC100294362, ERCC6L2, DCUN1D1, PCED1A,
VPS13D, CCDC18, FAM133B, LINC00342, STAM2, ZNF117, ZMYM1, TANC2, FRS2, HNRNPLL, MTNAP1, SBSPON, METAP1D, ZBTB25, DNAJB5, RELCH, RIMKLA, MBNL2, ARHGEF19, ADAM11, PIKFYVE, HAT1, HECTD4, C5orf22, CCDC175,
TLE5, FHL1, OSTM1, NCOA1, ZNF433, SNX13, MRPL42, SLC7A8, IFI6, GPR107, POT1, TNRC6B, ARID2, ZNF529, LINC00630, ZYG11B, ASTN2, TOGARAM1, TP53BP2, NDUFB4, CYP4V2, EIF5A2, USP2, ATF7, KIDINS220,
MYLK, ATF1, SLC4A8, EPOR, GPR162, CROT, PXYLP1, PSMA1, INTS13, INSRR, ARHGEF12, SPTB, HNRNPH1, EBF4, HEXD, ZNF510, OGFOD3, NRXN2, BAIAP3, HLA-C, ZSCAN26, COPG1, KIF16B, SLC71A1, DCST2,
COPS8, ZNF439, ATL3, WASHC1, ZNF268, GOLGA2P5, CHRD, PPIL4, DNAJB11, RBM12B, LATS1, ZNF791, ZBTB8A, BCL6, ATPSCKMT, TMPO, TMEM151B, GOLIM4, ZSWIM5, LYSMD2, ASRGL1, TACR2, SUB1, ANKRD36C, AMDHD1,
FBXO36, FKBP3, ZNF397, CALM3, PLS1, PCGF5, NPLOC4, SP3, SLC30A6, HEG1, RTKN2, ALDH5A1, SMAP1, RNF168, TMUB2, WFIKKN1, ASIC1, USP31, MUM1, WDR1, PDSS2, TRIQK, KIRREL3, KLHL9, NEK7,
DDAH1, DCTN4, MARCKS, SESTD1, LOC100507283, XRCC6, SNX14, MED13, THAP2, POMT1, RIC8B, STMN1, ZFYVE9, WDFY1, TUBE1, TRAM1, ETFRF1, MIR4321, CHN1, ZNF627, TMEM41B, PGAP1, SMC6, MRPL47, BRWD1,
PHF14, DNAH14, HIF1A, C5, SMARCA2, RSPH4A, SYNGAP1, TIMELESS, MDK, VPS37A, BABAM2, PPME1, NAB1, TGFB3, MPHOSPH9, RAB31, PTBP2, ZNF611, ZNF664, MUS81, B4GALT4, R3HDM2, PLA2G12A, NUAK1, ZHX1,
KCNMB3, DNAJC19, TRAPPC8, ZNF12, TPD52, EBLN3P, RSF1, R3HDM1, NNT, ARFGEF3, GAD1, MTMR9LP, COPB1, PSMD2, UBTD2, SIPA1L1, CPNE5, QSER1, C22orf46P, FBXO5, DVL3, CAMK2B, CDH24, LGALS3BP, DNAJC8,
SYBU, DNAL1, TFDP2, SLC12A5, TMCC1, ANO8, AK9, ATPAF1, GARNL3, VTN, PURB, CBX1, MTCL3, LDB3, TMEM8B, NPPA-AS1, GJA9, INPP5J, ADNP2, UBE2H, TTC32, RNF14, YWHAQ, MCM2, TTC13,
MFN1, NEK11, SYNC, CERS1, AP3M2, ANAPC7, NUP160, CCDC50, RAD9B, GFOD3P, LINC00294, DHRS7, SNX3, NSD3, SEC11C, MMP24, PDGFC, TMX1, SERGEF, TXNRD3, ERVK13-1, ADNP, GEN1, TMEM106C, MTOR,
MIAT, RETREG2, RAET1K, AQP11, RAB7A, ACAD9, KHDRBS1, GNPDA1, RRAGD, MASP2, RSBN1, TMEM263, RPL23AP64, LNP1, TCF12, MAST2, NOTUM, RANBP2, LOC171391, USP13, SGCB, CDCA2, BUB1, CYB5A, FAM13B,
JMJD6, SEPTIN3, VMA21, CLGN, SCD5, LETM2, SRGAP2, PSMD5, DTD2, SGSH, WRN, ZBTB6, LAT, MIA3, PACRGL, CD99L2, GNB1, RABGAP1, ANAPC4, INO80D, OSGEPL1, G2E3, BAG4, FZD6, GPNMB,
SMARCC2, CYBC1, LNPK, SERPINI1, GPCPD1, SLC4A9, SARAF, LOC100128164, ZNF772, ST13, THAP8, DROSHA, ZACN, MAP3K20, GDF1, NUDCD2, WDSUB1, PPP4R1, KLHL27, MEGF11, DOCK10, ANK2, PCSK4, CHRNB2, HMCES,
CDC14B, TPP1, MAN1A2, ENGASE, TBC1D15, UMAD1, ZNF655, CANT1, SPARCL1, PPP1R3E, ADD1, RUBCN, ATM, NCAPG, ZNRF2, FAM184A, CIBAR1, ASAP3, FUCA2, GJC1, GTF2E1, SEC62, IER3IP1, STAT2, ATG14,
EFR3B, EMSY, ELK4, HDAC2, ASAP1, TRAF5, HMGN2, JKAMP, DNAJC27, NCOA7, PHF6, SDCBP, DCAF5, ZSWIM8, SLC26A5, KANK2, CAMK2D, NT5C1B-RDH14, LMBRD2, GLIPR2, EXOSC10, RUNDC3A, DRC9, MAP4K3, TAX1BP1,
LINC01004, PARD6G-AS1, CLU, TRIM9, GPC2, MTX3, XXYLT1, MSH2, CNTRL, DLEU2L, CCT2, MAK, NFIA, RLIM, SMAD5, PRKDC, LOC100652999

Low expression (369):
RPL13AP5 BORCS6 IMMT HTRA2 PCBP1 RPL28 SNHG8 PCGF1 RPS27A VPS25 ADSS2 RPS23 RNF113A OXR1 BAHD1 RPL13 NOA1 AUP1 SLC25A26 MIR4723 RPL4 INPP5K TFB2M RPL23 RPL13A
IMP3 SUCLG1 DDX28 WBP11 CINP INPP5A HIC2 RPL10A MRPL46 MED11 EXOSC7 PES1 RPL23A RPL37 PEMT RPL19 LSM11 FBXO31 RRP9 RPL27 RPL14 TPI1 MMS19 LOC400590 EIF3L
LOC401010 ANKS6 SNRPA1 RPS5 XPO4 PABPC3 TPT1 EPB41L4A-AS1 SNORD67 CLPX INO80B NFE2 DUS2 EIF3D RPL3 RPLP1 SCFD2 PRMT2IP TTC31 AARSD1 NLE1 HPS6 TOMM20 TRMT61A TERF2
LOC648771 RPS16 ETFB GGA1 PITPNA-AS1 POLR2F SLC1A5 USP3-AS1 RPUSD2 SDF2L1 RPS14 CCDC12 AFG2B SLX1A VPS33B MIR4426 AVEN CLK3 TWNK TMEM208 RAD51 FKBP2 COX10 NDUFB8 SPAG5-AS1
ATP5MJ RTCB ANXA2P2 HERPUD1 SNORD68 RPL34 SPATA2L JAGN1 RPLP0 PIK3R1 RTL10 EDC3 THEM4 DPCD SPNS2 TMPPE IMPDH2 SFXN2 PCTP RPUSD3 DNAJC17 KCMF1 WDR25 PEX12 SLC7A5
IFT20 AATF BTNL9 PHB2 NDUFAF1 SPAG7 BBX RNF181 KATNB1 NAA80 LBX2 MRPL53 LSMEM2 PPCDC TXNRD2 RETREG3 S100A11 GNB1L PSMB3 BMS1 ACLY STOML1 MRM3 CWC25 ABCF2
EMC4 ATRIP RPL32 SCO2 NOP53 NOP16 CTU2 RPS21 NAF1 MIR4761 PSME4 RPL26 PDLIM5 GAB1 OGFOD1 PRMT7 PISD ZNF622 QTMAN GLUD2 SHMT2 PPIF ARHGAP42 RRP12 NDUFAF2
RPSA DDX19B PDHB TXN2 EFCAB11 RPL18A ATF4 COX4I1 SNORD75 MIR1909 WWP2 AHCTF1 SH3BP5L DDX24 MRPS18A CRYBG3 UTP6 PELO CSK NOB1 USP3 DRG2 MON1A TUBGCP2 SPAG17
IER2 GAPDH PSME3 APEH KARS1 VPS4A SNORA57 SNORA24 SNHG19 LOC100506083 TGIF2 MIR3620 PPRC1 FH DNAJA2 LOC100507564 CLUH C15orf61 PSKH1 AP1B1 C3orf18 TMED6 RPS3 POLR1C MRPL35
ZNF581 CDC25A INTS5 BZW2 STK24 MIEF1 TRIM8 SLC25A28 PBRM1 PPP4R3B TIMM22 SNRPG TMEM256 LEO1 SNX22 RPL18 MTMR14 RPL29 SNHG29 MRPL45 DDX21 SELENOS LAMA2 MIR3654 FIP1L1
TRAPPC2L ASCC2 MIR611 TMUB1 MTFP1 YDJC UTP3 LBX2-AS1 ELL OVCA2 NUTF2 RCCD1 TPRKB BTF3 PEX13 ARHGAP18 POLDIP2 PDF APRT COA3 RIOX2 BOLA3 NUDT4 DDX19A CHTF8
SKIC8 NUP210L ORAI1 SSC4D MRPS11 COPS7A MYBBP1A AEN TMEM258 MAP2K3 MRPS2 RPAP1 DHODH LRRC23 SAR1A SUPT6H BTRC LPCAT3 CARS2 IFRD2 EIF5A TADA2A ELAC2 DGUOK UNC45A
C4orf36 C1D MON1B DUSP11 GRK6 FAM222B LRRC46 ACAA1 POLL EIF3A NOLC1 LSM6 RETSAT DNAJC7 PIPSL EXOSC1 NDUFS4 CCDC51 ZNF830 MRM1 GCSH GEMIN4 SNORA7A DNAJB12 PIH1D1
HYPK PSMD3 RPS24 CLN6 NPRL2 PYCR3 MIR671 LOXL3 HK2 BOP1 TTLL12 PEX5 PPIB GHITM RPS29 DUSP7 CTRL LINC02693 ATG7 MTIF2 NABP1 RAMAC CWC27 PSMC1 CTDNEP1
CIAPIN1 CSNK2A2 RPS12 SRP72 MSH3 TMSB10 GOT2 MRPL10 TKT RAB1A RPS8 ANKRD16 COMT C16orf95 PFN1 SMARCB1 FRRS1 FRG1 CDCA4
